iris morphogenesis (GO:0061072)
Homo sapiens, miEAA, GO Annotations indirect mature

microRNAs (87):
- hsa-miR-10b-5p
- hsa-miR-1202
- hsa-miR-122-3p
- hsa-miR-1227-3p
- hsa-miR-1256
- hsa-miR-140-5p
- hsa-miR-148a-3p
- hsa-miR-148b-3p
- hsa-miR-152-3p
- hsa-miR-153-5p
- hsa-miR-181a-5p
- hsa-miR-1976
- hsa-miR-199a-5p
- hsa-miR-203a-3p
- hsa-miR-223-3p
- hsa-miR-2355-5p
- hsa-miR-3064-3p
- hsa-miR-31-3p
- hsa-miR-3121-5p
- hsa-miR-3145-5p
- hsa-miR-3161
- hsa-miR-3194-3p
- hsa-miR-3194-5p
- hsa-miR-3199
- hsa-miR-324-3p
- hsa-miR-329-3p
- hsa-miR-335-3p
- hsa-miR-335-5p
- hsa-miR-338-3p
- hsa-miR-3613-3p
- hsa-miR-3619-3p
- hsa-miR-362-3p
- hsa-miR-365a-3p
- hsa-miR-365a-5p
- hsa-miR-365b-5p
- hsa-miR-369-3p
- hsa-miR-371a-5p
- hsa-miR-374a-5p
- hsa-miR-374b-5p
- hsa-miR-377-3p
- hsa-miR-3929
- hsa-miR-3941
- hsa-miR-3972
- hsa-miR-4258
- hsa-miR-4279
- hsa-miR-4289
- hsa-miR-432-3p
- hsa-miR-4438
- hsa-miR-4478
- hsa-miR-4517
- hsa-miR-4693-3p
- hsa-miR-4707-3p
- hsa-miR-4722-3p
- hsa-miR-4776-5p
- hsa-miR-4789-5p
- hsa-miR-488-3p
- hsa-miR-494-3p
- hsa-miR-5003-5p
- hsa-miR-5004-3p
- hsa-miR-508-5p
- hsa-miR-510-3p
- hsa-miR-5583-3p
- hsa-miR-5692b
- hsa-miR-5692c
- hsa-miR-591
- hsa-miR-599
- hsa-miR-603
- hsa-miR-6502-3p
- hsa-miR-653-5p
- hsa-miR-6715a-3p
- hsa-miR-6715b-3p
- hsa-miR-6727-3p
- hsa-miR-6728-3p
- hsa-miR-6747-3p
- hsa-miR-6757-3p
- hsa-miR-6778-3p
- hsa-miR-6789-3p
- hsa-miR-6796-3p
- hsa-miR-6834-3p
- hsa-miR-6865-3p
- hsa-miR-6872-3p
- hsa-miR-7-5p
- hsa-miR-7151-3p
- hsa-miR-7850-5p
- hsa-miR-8052
- hsa-miR-8485
- hsa-miR-93-5p
